# positive regulation of hematopoietic stem cell migration

Organism: Gallus gallus
Source: Gene Ontology annotations
Aspect: biological process
Evidence codes: IEA electronic annotation

Any process that activates or increases the frequency, rate or extent of hematopoietic stem cell migration.

Genes annotated directly (1):
- PTPRC (protein tyrosine phosphatase, receptor type C): involved in, IEA

Identifier: GO:2000473
Synonyms: positive regulation of hemopoietic stem cell migration
Parent terms: is a positive regulation of cell migration; is a regulation of hematopoietic stem cell migration
Regulates: positively regulates hematopoietic stem cell migration
